# catalase complex

Organism: Gallus gallus
Source: Gene Ontology annotations
Aspect: cellular component
Evidence codes: IEA electronic annotation

A protein-containing complex that is capable of catalase activity.

Genes annotated directly (1):
- CAT (catalase): part of, IEA

Identifier: GO:0062151
Parent terms: is a oxidoreductase complex
